BIOCARTA_IL2RB_PATHWAY
Homo sapiens, MSigDB 2026.2.Hs, BioCarta pathways

IL-2 Receptor Beta Chain in T cell Activation. The IL-2 receptor is a key component of immune signaling and is required for the activation, proliferation, and survival of T cells. This receptor is composed of three polypeptide chains, the alpha, beta and gamma chains. The IL-2 receptor gamma chain is a common component for several other cytokine receptors, including IL-4, IL-7, IL-9 and IL-15. The IL-2 receptor beta chain is essential for IL-2 signaling and is also a component of the IL-15 receptor complex. The polypeptides of the IL-2 receptor do not themselves have intrinsic catalytic activity, but interact with cytoplasmic signaling proteins to transduce signals. br>Different regions of the cytoplasmic domain of the IL-2 receptor beta chain interact and couple with distinct signaling pathways and cellular responses. JAK1 associates with the beta chain, and JAK3 with the gamma chain. Binding of IL-2 induces heterodimerization of receptor subunits, and activation of JAK kinase activity. Tyrosine residues in the beta chain cytoplasmic domain are phosphorylated during activation, recruiting other factors to the phosphorylated tyrosine residues through src homology 2 (SH2) domains. The adaptor protein Shc binds to phosphorylated tyrosine 338 of the beta chain. When bound, Shc is phosphorylated and couples through Grb2 and Sos-1 to activate Ras and stimulate T cell proliferation. Another key proliferative pathway activated by IL-2 is phosphorylation of STAT-5 by JAK kinases. STAT-5 is recruited to IL-2 beta phosphorylated tyrosines at multiple positions, including Y338, Y392 and Y510. Once phosphorylated, STAT-5 enters the nucleus to regulate the transcription of several genes, some proliferative such as cyclin genes and others that are involved in T cell immune function such as cytokine genes. The suppressors of cytokine activation, SOCS-3 and SOCS-1, oppose phosphorylation and activation of STAT-5 and JAK1 caused by IL-2. PI3 kinase is another protein recruited to IL-2 receptor beta chain tyrosines when phosphorylated. Activation of PI3 Kinase also contributes to the proliferative activity of IL-2 in T cells. The role of other tyrosines in the IL-2 receptor beta chain, Y355, Y358 and Y361, is not yet clear, but may be involved in signaling by the protein kinase p56lck. In addition to stimulating T cell activation and proliferation, IL-2 activation blocks T cell apoptosis through multiple pathways. Among the genes activated by STAT-5 are BCL-xL, an inhibitor of apoptosis, and fas-ligand, an activator of apoptosis in cells expressed the fas receptor. PI3 kinase also contributes to anti-apoptotic activity of IL-2 through AKT activation. T cell responses to IL-2 must be coordinated in part in the complex protein-protein interactions with the IL-2 receptor beta chain.

Members (37):
- AKT1 (AKT serine/threonine kinase 1)
- BAD (BCL2 associated agonist of cell death)
- BCL2 (BCL2 apoptosis regulator)
- CBL (Cbl proto-oncogene)
- CFLAR (CASP8 and FADD like apoptosis regulator)
- CRKL (CRK like proto-oncogene, adaptor protein)
- E2F1 (E2F transcription factor 1)
- FAS (Fas cell surface death receptor)
- FASLG (Fas ligand)
- FOS (Fos proto-oncogene, AP-1 transcription factor subunit)
- GRB2 (growth factor receptor bound protein 2)
- HRAS (HRas proto-oncogene, GTPase)
- IKZF3 (IKAROS family zinc finger 3)
- IL2RA (interleukin 2 receptor subunit alpha)
- IL2RB (interleukin 2 receptor subunit beta)
- IL2RG (interleukin 2 receptor subunit gamma)
- IRS1 (insulin receptor substrate 1)
- JAK1 (Janus kinase 1)
- JAK3 (Janus kinase 3)
- MAPK1 (mitogen-activated protein kinase 1)
- MAPK3 (mitogen-activated protein kinase 3)
- MYC (MYC proto-oncogene, bHLH transcription factor)
- NMI (N-myc and STAT interactor)
- PIK3CA (phosphatidylinositol-4,5-bisphosphate 3-kinase catalytic subunit alpha)
- PIK3CG (phosphatidylinositol-4,5-bisphosphate 3-kinase catalytic subunit gamma)
- PIK3R1 (phosphoinositide-3-kinase regulatory subunit 1)
- PPIA (peptidylprolyl isomerase A)
- PTPN6 (protein tyrosine phosphatase non-receptor type 6)
- RAF1 (Raf-1 proto-oncogene, serine/threonine kinase)
- RPS6KB1 (ribosomal protein S6 kinase B1)
- SHC1 (SHC adaptor protein 1)
- SOCS1 (suppressor of cytokine signaling 1)
- SOCS3 (suppressor of cytokine signaling 3)
- SOS1 (SOS Ras/Rac guanine nucleotide exchange factor 1)
- STAT5A (signal transducer and activator of transcription 5A)
- STAT5B (signal transducer and activator of transcription 5B)
- SYK (spleen associated tyrosine kinase)
